Organism: Homo sapiens
Source: ChEA3 tissue library, lymphatic
Content: genes co-expressed with the factor in samples of this tissue

Co-expressed genes (300):
CD1A, PITPNM2, CHRNA3, TFDP2, SATB1, ELOVL4, CD1E, CD1B, ARPP21, UGT3A2, MAP1A, CALN1, BHLHE23, TRBV4-3, TSHR, SCAI, MTA3, RAG2, CD8B2, RAG1, IKZF2, SH2D7, EI24P2, CEP128, GAPDHP37,
BCL11B, MCHR1, PTCRA, PXYLP1, LEF1, PLCL1, GAL3ST4, SH3GL3, TRBV5-7, SLC7A3, OR10T2, CHD1, TENM1, GRAP2, TRBC2, TRBV3-2, TRBV12-5, DNTT, E2F2, CAMK4, AOX3P, OR10T1P, PTP4A2, CCR9, DRP2,
TRBV8-2, RPL7P45, TBC1D19, SOX4, OPALIN, RAD23BP1, MKI67, GPRASP3P1, TERT, TCF7, TRAJ11, TRBV12-4, EPHB6, TRBV12-3, SRY, GSE1, MTCO2P1, LDLRAD4, PAFAH2, NLGN4X, CD8B, NMNAT1P1, PRSS59P, RP11-114N19.5, VWC2L,
H2AC8, THEMIS, AC007253.1, H2AC14, MED13L, TRBV15, IGHV3-19, TRAJ51, ABCF2P2, TRAJ38, GJB6, TRAJ40, MOB1B, SMPD3, ABCD3, TRBV1, ASPM, TRAJ13, UHRF1, CDK6, RPL17P3, OR10K2, NEIL3, H2AC20, ITPR2,
LETM1, H2AC16, TRBV6-7, ABCG4, TTK, AL109927.1, ZNF496, TRBV30, H2BC4, AC006994.1, H2BC13, CIB2, TRBV5-6, CD3G, USP32P3, ARL5C, CCDC171, RP11-666F17.2, H2BC7, ADGRB2, H2BC12L, RP11-723O4.6, IGHVIII-44, PTAR1, ZNF280D,
H3C10, H2BC17, NAT14, STMN1, RNASEH2B, H2BC9, TRBV9, SSTR3, H2BC5, TOP2A, IGHVIII-38-1, MSI2, PRKCG, PCSK5, TRAJ14, PPP1R1C, RP11-126O22.8, TMPO, H4C11, H2BC6, TRAV40, TRBV6-2, NUCB2, FBXL12, NSD2,
PELI2, HSPA8P20, EDEM1, TRBV5-5, H2BC14, ANAPC1P1, CCL25, H2AC19, MDM4, TRAV41, H2AC13, TBATA, ARID2, TRBV20-1, CEP70, HNRNPA3P11, CEP85L, PRSS16, H3C7, SNRPGP18, H4C14, ACVR2B, H3C2, IGHV3-37, RPL35AP18,
KRT17P1, AXIN2, SNRPFP2, H1-4, TRBV4-2, HDAC7, RP11-17E4.1, LZTFL1, RP11-524C21.1, SLC9C1, CYP2U1, FOXO6, H4C1, H2BC3, CBX2, H2BC10, MPHOSPH9, ST8SIA2, CFC1, HSPA8P3, TRAV26-2, BEST3, H4C4, RP1-34B20.21, PAXIP1,
H2AC15, ADA, TRBV13, CUX1, MYB, MAL, YBX1P3, H4C6, H3C3, TRBV8-1, TRAJ7, RMND5A, TUBB, TRAJ20, SLIT1, H2BC27P, TRAJ45, LDHAP2, PSMB11, ARHGEF7, H3C8, KCNA2, TRBV4-1, ADORA2A, H2AC17,
H3C11, DAPK1, H1-2, TRAJ28, KIF14, H1-5, KCNG3, H3C4, LYST, SSBP2, FOXN1, TRBJ1-5, NPY, C11orf16, IRS4, OSBPL5, H2AC11, RP11-311H10.7, RP11-764I5.1, TRBV6-6, H4C8, GCNT4, H2BC15, AC074375.1, STOX1,
TRAJ6, IGHVII-43-1D, SLC46A2, H1-3, IRS1, AOX2P, SLAIN1, IL36A, TRBV6-5, H2AC6, SP3, ATP6V1G1P6, SMC4, TRIM24, H2AC12, TRAJ22, TRAJ5, CTB-14A14.2, PHF20L1, ARHGAP19, CENPF, LAIR1, PTGDR2, NREP, TRAJ31,
RP11-536C10.3, KANSL1L, PABPC4L, CCR12P, MNS1, RP11-127H13.1, CTCF, PDS5B, STAG2, PNMA8A, EPX, GULOP, PGBD4P1, N4BP2, TRBV26, AE000661.36, DEFA6, SBK1, INCENP, RTL10, HES3, H2BC8, MAPK4, KNL1, CBX5

Transcription factor: TCF12 (transcription factor 12)
